Gene set: positive regulation of apoptotic process (GO:0043065)
Species: Caenorhabditis elegans
Database: WormEnrichr library Coexpression Predicted GO Biological Process 2018
Set type: genes predicted for the term from their co-expression with genes already linked to it

Genes (52):
- ama-1 (DNA-directed RNA polymerase II subunit RPB1)
- ani-1 (Anillin-like protein 1)
- apc-17 (Anaphase-promoting complex subunit 1)
- asd-1 (RRM domain-containing protein)
- atm-1 (Serine/threonine-protein kinase ATM)
- bmk-1 (Kinesin-like protein)
- capg-1 (Condensin complex subunit capg-1)
- cdc-25.2 (M-phase inducer phosphatase;M-phase inducer phosphatase cdc-25.2)
- cdl-1 (Histone RNA hairpin-binding protein)
- ced-9 (Apoptosis regulator ced-9)
- cyk-4 (Rac GTPase-activating protein 1)
- dpy-28 (Condensin complex subunit 1)
- gcn-2 (Eukaryotic translation initiation factor 2-alpha kinase gcn-2)
- gsp-2 (Serine/threonine-protein phosphatase PP1-beta)
- hcp-6 (Condensin-2 complex subunit hcp-6)
- hel-1 (Spliceosome RNA helicase DDX39B homolog)
- his-72 (Histone H3.3 type 2)
- hmg-1.2 (High mobility group protein 1.2)
- hrpa-1 (Heterogeneous nuclear ribonucleoprotein A1)
- jmjd-2 (Lysine-specific demethylase 4)
- kle-2 (Condensin-2 complex subunit kle-2)
- let-418 (Protein let-418)
- lin-13 (Zinc finger protein lin-13)
- lin-65 (ML domain-containing protein;RING-type domain-containing protein;uncharacterized protein)
- mdt-20 (Mediator of RNA polymerase II transcription subunit 20)
- mes-3 (Polycomb protein mes-3)
- pad-2 (GDP-fucose protein O-fucosyltransferase 2)
- pbrm-1 (Bromo domain-containing protein;HMG box domain-containing protein)
- pkn-1 (protein kinase C)
- pola-1 (DNA polymerase)
- pqe-1 (Putative RNA exonuclease pqe-1)
- prp-8 (Pre-mRNA-splicing factor 8 homolog)
- rsp-2 (putative splicing factor, arginine/serine-rich 2)
- saps-1 (Serine/threonine-protein phosphatase 6 regulatory subunit)
- set-16 (PHD-type domain-containing protein)
- sop-2 (Polycomb protein sop-2;SAM domain-containing protein)
- spdl-1 (Spindly-like protein spdl-1)
- spr-4 (Suppressor of presenilin protein 4)
- ssl-1 (Helicase ssl-1)
- swsn-1 (SANT domain-containing protein;SWI/SNF complex subunit SMARCC2;SWIRM-assoc_1 domain-containing protein)
- tam-1 (RING-type domain-containing protein)
- tbx-9 (T-box transcription factor tbx-9)
- top-2 (DNA topoisomerase 2 top-2)
- trf-1 (TNF Receptor Associated Factor (TRAF) homolog)
- trr-1 (Transcription-associated protein 1)
- ubc-3 (UBC core domain-containing protein;UBIQUITIN_CONJUGAT_2 domain-containing protein)
- ubh-2 (Ubiquitin carboxyl-terminal hydrolase)
- ula-1 (NEDD8-activating enzyme E1 regulatory subunit)
- wnk-1 (Serine/threonine-protein kinase WNK)
- xpo-1 (Exportin-1 C-terminal domain-containing protein;Importin N-terminal domain-containing protein)
- Y43F8B.19 (Fe2OG dioxygenase domain-containing protein)
- zen-4 (Kinesin-like protein)
